Organism: Rattus norvegicus
Source: Gene Ontology annotations
Aspect: biological process
Evidence codes: IBA biological aspect of ancestor; IEA electronic annotation; ISO sequence orthology; ISS sequence or structural similarity

Genes annotated directly (6):
- Pgrmc2 (progesterone receptor membrane component 2): involved in, IEA; ISO
- Slc46a1 (solute carrier family 46 member 1): involved in, ISS; IEA; ISO
- Abcb6 (ATP binding cassette subfamily B member 6): involved in, IBA; IEA; ISO
- Hpx (hemopexin): involved in, IEA
- Flvcr1: acts upstream of or within, ISO
- Slc48a1 (solute carrier family 48 member 1): acts upstream of or within, ISO | involved in, IEA; IBA; ISO

Further genes annotated to more specific terms (3):
Abcc5, Flvcr2, Slco2b1

GO term: heme transport
The directed movement of heme, any compound of iron complexed in a porphyrin (tetrapyrrole) ring, into, out of or within a cell, or between cells, by means of some agent such as a transporter or pore.
Identifier: GO:0015886
Synonyms: haem transport
Parent terms: is a nitrogen compound transport; is a iron coordination entity transport
Child terms with annotated genes: heme transmembrane transport (3); heme export (3); heme import into cell (1)
